Organism: Homo sapiens
Source: DSigDB
Evidence: kinase inhibitor profiling, MRC panel

Targets (9):
- CHEK2 (checkpoint kinase 2): 9.0% of control activity at 10.00uM
- BRSK2 (BR serine/threonine kinase 2): 8.0% of control activity at 10.00uM
- MAPKAPK2 (MAPK activated protein kinase 2): 9.0% of control activity at 1.00uM; 2.0% of control activity at 10.00uM
- MAP3K5 (mitogen-activated protein kinase kinase kinase 5): 10.0% of control activity at 10.00uM
- CLK2 (CDC like kinase 2): 9.0% of control activity at 10.00uM
- DYRK1A (dual specificity tyrosine phosphorylation regulated kinase 1A): 8.0% of control activity at 10.00uM
- PIM3 (Pim-3 proto-oncogene, serine/threonine kinase): 3.0% of control activity at 10.00uM
- DAPK1 (death associated protein kinase 1): 15.0% of control activity at 10.00uM
- PRKAA2 (protein kinase AMP-activated catalytic subunit alpha 2): 6.0% of control activity at 10.00uM

Compound: PF3644022
